Organism: Rattus norvegicus
Source: Gene Ontology annotations
Aspect: biological process
Evidence codes: IBA biological aspect of ancestor; IEA electronic annotation; ISO sequence orthology; ISS sequence or structural similarity

Genes annotated directly (10):
- Boll (boule RNA binding protein): involved in, IBA; IEA; ISO
- Dazl (deleted in azoospermia-like): involved in, IBA; IEA; ISO
- Dhx29 (DExH-box helicase 29): involved in, IEA
- Eif2b5 (eukaryotic translation initiation factor 2B subunit epsilon): involved in, ISS; IEA; ISO
- Habp4 (hyaluronan binding protein 4): involved in, ISS; IBA; IEA; ISO
- Khdrbs1 (KH RNA binding domain containing, signal transduction associated 1): involved in, ISS; IEA; ISO
- Larp1 (La ribonucleoprotein 1, translational regulator): involved in, IEA; ISO
- Prrc2b (proline-rich coiled-coil 2B): involved in, IEA; ISO
- Rps6kb2 (ribosomal protein S6 kinase B2): involved in, IEA; ISO
- Uhmk1 (U2AF homology motif kinase 1): involved in, IBA; ISO

Genes annotated directly: involved in, ISO (9):
Ythdf3, Rps6kb1, Eif2b4, Eif2b2, Ythdf1, Mtor, Ddx3x, Eif2b1, Eif2b3

Shown not to apply (3):
- Ythdf1 : involved in, ISO
- Ythdf2 (YTH N6-methyladenosine RNA binding protein F2)
- Ythdf3 : involved in, ISO

Further genes annotated to more specific terms (11):
Akt2, Ythdf2, Eif2ak4, Ppp1r15a, Dnajc3, Tnf, Sh3bgrl, Mettl3, Pkp1, Nck1, Rxra

GO term: positive regulation of translational initiation
Any process that activates or increases the frequency, rate or extent of translational initiation.
Identifier: GO:0045948
Synonyms: up regulation of translational initiation; up-regulation of translational initiation; upregulation of translational initiation
Parent terms: is a regulation of translational initiation; is a positive regulation of translation
Regulates: positively regulates translational initiation
Child terms with annotated genes: positive regulation of translational initiation in response to stress (3); positive regulation of translational initiation by iron (2); positive regulation of cytoplasmic translational initiation (6)
